DNA strand resection involved in replication fork processing (GO:0110025)
Mus musculus, miEAA, GO Annotations indirect mature

microRNAs (8):
mmu-miR-882 mmu-miR-541-5p mmu-miR-1943-5p mmu-miR-140-5p mmu-miR-335-5p mmu-miR-3473a mmu-miR-34a-5p mmu-miR-185-5p
